Disease: dilated cardiomyopathy 1LL
Species: Xenopus tropicalis
Database: Alliance of Genome Resources disease annotations
Description: A dilated cardiomyopathy that has material basis in heterozygous mutation in the PRDM16 gene on chromosome 1p36.
Identifier: DOID:0081157
Synonyms: CMD1LL; PRDM16-RELATED CONDITION; PRDM16-RELATED CONGENITAL HEART DISEASE
Parent terms: is a autosomal dominant disease; is a Dilated Cardiomyopathy with Left Ventricular Noncompaction
Evidence codes: IEA electronic annotation

Associated genes (1):
- prdm16 (PR domain 16): implicated via orthology, IEA based on PRDM16 (Hsa)
